Organism: Homo sapiens
Source: Harmonizome dataset GeneRIF Biological Term Annotations
Set type: biological term
Association: gene-biological term associations from literature-supported statements describing functions of genes
Measurement: association by literature curation

Genes (8):
CACNA1H, HSD17B8, TGFB1, SMAD2, LIPT1, BCKDHA, LIAS, CBR4

Gene list: lipoic
